Organism: Homo sapiens
Source: Enrichr library Virus-Host PPI P-HIPSTer 2020
Set type: human proteins that interact, or are predicted to interact, with a virus or viral protein
Resource: http://phipster.org/

Genes (352):
A8MQB9, A8MYG8, ABTB1, ABTB2, ABTB3, ACAP1, ACAP2, ACAP3, AGAP1, AGAP2, AGAP3, AGAP5, AGAP7P, AKT1, ANK1, ANK2, ANK3, ANKAR, ANKDD1A, ANKDD1B, ANKEF1, ANKFN1, ANKFY1, ANKHD1, ANKIB1,
ANKK1, ANKLE1, ANKLE2, ANKMY1, ANKMY2, ANKRA2, ANKRD1, ANKRD10, ANKRD11, ANKRD12, ANKRD13A, ANKRD13B, ANKRD13C, ANKRD16, ANKRD17, ANKRD18A, ANKRD18B, ANKRD19P, ANKRD2, ANKRD20A1, ANKRD20A2P, ANKRD20A3P, ANKRD20A4P, ANKRD20A5P, ANKRD20A8P,
ANKRD22, ANKRD23, ANKRD24, ANKRD26, ANKRD26P1, ANKRD27, ANKRD28, ANKRD29, ANKRD30A, ANKRD30B, ANKRD30BL, ANKRD31, ANKRD33, ANKRD33B, ANKRD34A, ANKRD34B, ANKRD34C, ANKRD35, ANKRD36, ANKRD36B, ANKRD36C, ANKRD37, ANKRD39, ANKRD40, ANKRD42,
ANKRD44, ANKRD49, ANKRD50, ANKRD52, ANKRD53, ANKRD54, ANKRD55, ANKRD6, ANKRD60, ANKRD61, ANKRD62, ANKRD63, ANKRD65, ANKRD66, ANKRD7, ANKRD9, ANKS1A, ANKS1B, ANKS3, ANKS4B, ANKS6, ANKZF1, APP, ASAP3, ASB1,
ASB10, ASB11, ASB12, ASB13, ASB14, ASB15, ASB16, ASB18, ASB2, ASB3, ASB4, ASB5, ASB6, ASB7, ASB8, ASB9, ASPG, ASZ1, AURKA, AURKC, BAG3, BANK1, BARD1, BCL3, BCOR,
BCORL1, BRCA1, CAMTA1, CAMTA2, CASKIN1, CASKIN2, CASP2, CASP3, CASP5, CASP7, CASP8, CASP9, CCDC144BP, CDK1, CDK11B, CDK2, CDK4, CDK6, CDK7, CDKL1, CDKN2A, CDKN2B, CILK1, CLIP4, CLPB,
CSNK1A1, CSNK1D, CSNK1E, CSNK2A1, CTNNB1, CTTNBP2, DAPK1, DAPK3, DDR2, DGKI, DGKZ, DZANK1, EGFR, EHMT1, EHMT2, ERBB2, ERBB3, ERBB4, ESPN, ESPNL, ETS1, FANK1, FEM1A, FEM1B, FEM1C,
FHL2, GABPB1, GABPB2, GIT2, GLS, GLS2, GPANK1, GRB2, GRK2, GRK5, GSK3A, GSK3B, HACE1, HECTD1, HIPK2, HIPK4, HSPA5, HSPA8, IBTK, IGF1R, IKBKB, ILK, INVS, IRAK1, KANK1,
KANK2, KANK3, KANK4, KIDINS220, KRIT1, LATS1, LIMS2, LRRK1, LRRK2, MAP3K1, MAP3K6, MAP4K1, MAPK1, MAPK14, MAPK3, MAPK8, MAST1, MAST4, MELK, MIB1, MIB2, MTPN, MYO16, NEK6, NFKB1,
NFKB2, NFKBIA, NFKBIB, NFKBID, NFKBIE, NFKBIL1, NFKBIZ, NOTCH1, NOTCH2, NOTCH3, NOTCH4, NRARP, NUDT12, OSBPL1A, OSTF1, OTC, OXSR1, PAICS, PAK1, PAK2, PAK3, PDPK2P, PHKG2, PLA2G6, PLEC,
PLK1, PLK3, PNCK, POTEA, POTEB, POTEB2, POTEC, POTED, POTEE, POTEF, POTEG, POTEH, POTEI, POTEJ, POTEM, PPP1CA, PPP1CC, PPP1R12A, PPP1R12B, PPP1R12C, PPP1R13B, PPP1R13L, PPP1R16A, PPP1R16B, PPP1R27,
PPP2CA, PRICKLE1, PRICKLE2, PRKAA1, PRKACA, PRKACB, PRKCA, PRKCB, PRKCD, PRKCH, PRKCI, PRKCQ, PRKX, PRKY, PSKH1, PSMD10, PXN, Q5SRD3, Q5T2P9, RAD23B, RAI14, RBPJ, RELA, RIPK4, RNASEL,
RPS3, RPS6KA1, RPS6KA4, RPS6KB1, SBK2, SHANK1, SHANK3, SIK1, SLF1, SNCAIP, SOWAHD, SRC, SRPK2, STAT1, STAT3, STK24, STK25, SUMO2, TANC1, TANC2, TEX14, TNIK, TNKS, TNKS2, TNNI3K,
TONSL, TP53, TP53BP2, TRANK1, TRIB3, TRIM28, TRPA1, TRPV1, TRPV2, TUBA1A, TUBA1B, TUBA1C, TUBA4A, TUBB, TUBB2A, TUBB2B, TUBB3, TUBB4A, TUBB4B, TUBB6, TUBB8, UACA, UBC, USH1G, VCAM1,
ZDHHC13, ZDHHC17

Gene list: Horsepox virus HSPV005b (ankyrin repeats)
